abnormal temperature response
Drosophila melanogaster, FlyBase phenotype annotations (phenotypic class, or the anatomical structure affected)

Phenotype that is any abnormality in response to temperature stimulus (GO:0009266). 'response to temperature stimulus' is defined as: 'Any process that results in a change in state or activity of a cell or an organism (in terms of movement, secretion, enzyme production, gene expression, etc.) as a result of a temperature stimulus.'

Identifier: FBcv:0000683
Synonyms: temperature response defective
Parent terms: is a phenotype
Child terms with annotated genes: abnormal thermotaxis (31); abnormal heat stress response (64); abnormal cold stress response (14)
Aspect: phenotypic class

Genes whose perturbation gives this phenotype (51):
- BG00004: BG00004<BG00004> PMID:20686706
- BG00008: BG00008<BG00008> (male limited) PMID:20686706
- BG00010: BG00010<BG00010> (female limited) PMID:20686706
- BG00028: BG00028<BG00028> PMID:20686706
- BG00037: BG00037<BG00037> PMID:20686706
- BG00080: BG00080<BG00080> PMID:20686706
- BG00121: BG00121<BG00121> PMID:20686706
- BG00297: BG00297<BG00297> PMID:20686706
- BG00472: BG00472<BG00472> PMID:20686706
- BG00528: BG00528<BG00528> (female limited) PMID:20686706
- BG00757: BG00757<BG00757> PMID:20686706
- BG00767: BG00767<BG00767> PMID:20686706
- BG00817: BG00817<BG00817> (female limited) PMID:20686706
- BG00890: BG00890<BG00890> PMID:20686706
- BG00907: BG00907<BG00907> PMID:20686706
- BG00915: BG00915<BG00915> PMID:20686706
- BG01004: BG01004<BG01004> PMID:20686706
- BG01121: BG01121<BG01121> PMID:20686706
- BG01403: BG01403<BG01403> (male limited) PMID:20686706
- BG01540: BG01540<BG01540> PMID:20686706
- BG01700: BG01700<BG01700> PMID:20686706
- BG01701: BG01701<BG01701> PMID:20686706
- BG01918: BG01918<BG01918> (female limited) PMID:20686706
- BG01950: BG01950<BG01950> PMID:20686706
- BG01976: BG01976<BG01976> PMID:20686706
- BG02049: BG02049<BG02049> PMID:20686706
- BG02395: BG02395<BG02395> (female limited) PMID:20686706
- CG9171 (uncharacterized protein): CG9171<BG02019> PMID:20686706
- Clk (Clock): Clk<Tag:V5.WT> PMID:25121504
- crol (crooked legs): crol<BG00346> PMID:20686706
- Cyp6a17 (Cytochrome P450 6a17): Cyp6a17<Δ173> (adult stage) PMID:22216356
- Dek (Dek): Dek<BG01702> (female limited) PMID:20686706
- Dh31 (Diuretic hormone 31): Dh31<51> (adult stage) PMID:27852781
- esg (escargot): esg<BG01042> PMID:20686706
- Fkbp14 (FK506-binding protein 14): Fkbp14<BG02644> (female limited) PMID:20686706
- foxo (forkhead box, sub-group O): foxo<BG01553> PMID:20686706
- gl (glass): gl<3> PMID:25866391; gl<1> PMID:25866391; gl<2> PMID:25866391; 1 more
- Glut1 (Glucose transporter 1): Glut1<BG01710> (female limited) PMID:20686706
- Gr28b (Gustatory receptor 28b): Gr28b<MB03888> PMID:23925112
- kay (kayak): kay<BG01550> PMID:20686706
- mei-S332 (meiotic from via Salaria 332): mei-S332<BG01030> PMID:20686706
- mub (mushroom-body expressed): mub<BG00042> PMID:20686706; mub<BG00041> PMID:20686706
- nrv3 (nervana 3): nrv3<BG01615> (male limited) PMID:20686706
- Pdcd4 (Programmed cell death 4): Pdcd4<BG00495> PMID:20686706
- Pdf (Pigment-dispersing factor): Pdf<01> (adult stage) PMID:27852781
- Pdfr (Pigment-dispersing factor receptor): Pdfr<5304> PMID:25866391; Pdfr<5304> (adult stage) PMID:27852781; Pdfr<3369> PMID:25866391
- Prp16 (pre-mRNA processing factor 16): Prp16<BG02128> (female limited) PMID:20686706
- psq (pipsqueak): psq<BG01031> PMID:20686706
- RhoGEF64C (Rho guanine nucleotide exchange factor at 64C): RhoGEF64C<BG00336> PMID:20686706
- TrpA1 (Transient receptor potential cation channel A1): TrpA1<ins> PMID:23925112
- Tsp42Ef (Tetraspanin 42Ef): Tsp42Ef<BG00864> PMID:20686706

Further genes annotated to more specific terms (100):
- 5-HT1A (5-hydroxytryptamine (serotonin) receptor 1A)
- Adar (Adenosine deaminase acting on RNA)
- ap (apterous)
- Atf-2 (Activating transcription factor-2)
- ato (atonal)
- Bcat (Branched chain amino acid transaminase)
- BckdhA (Branched chain keto acid dehydrogenase E1 subunit alpha)
- BG00218
- BG01272
- BG02257
- BG02514
- brv1 (brivido-1)
- brv2 (brivido-2)
- btv (beethoven)
- Cds (CDP-diacylglycerol synthase)
- cert (ceramide transfer protein)
- CG1946 (uncharacterized protein)
- CG33143 (uncharacterized protein)
- CG8176 (uncharacterized protein)
- Dbct (Dihydrolipoamide branched chain transacylase E2)
- Dg (Dystroglycan)
- Dgat2 (Diacylglycerol O-acyltransferase 2)
- dnc (dunce)
- Dop1R1 (Dopamine 1-like receptor 1)
- e (ebony)
- Fatp1 (Fatty acid transport protein 1)
- Galphaq (G protein alpha subunit q)
- Hdc (Histidine decarboxylase)
- hep (hemipterous)
- His4r (Histone H4 replacement)
- HisCl1 (Histamine-gated chloride channel subunit 1)
- HP1b (Heterochromatin Protein 1b)
- Hsf (Heat shock factor)
- Hsp23 (Heat shock protein 23)
- Hsp67Bc (Heat shock gene 67Bc)
- Hsp70Ba (Heat shock protein 70 Ba)
- iav (inactive)
- iPLA2-VIA (calcium-independent phospholipase A2 VIA)
- Ir40a (Ionotropic receptor 40a)
- Irk2 (Inwardly rectifying potassium channel 2)
- kermit (kermit)
- laza (lazaro)
- lncRNA:Hsromega (Heat shock RNA omega)
- LUBEL (Linear Ubiquitin E3 ligase)
- mat (materazzi)
- mbm (mushroom body miniature)
- Mccc1 (Methylcrotonoyl-CoA carboxylase 1)
- Mekk1 (Mekk1)
- Mt2 (Methyltransferase 2)
- mt:ND2 (mitochondrial NADH-ubiquinone oxidoreductase chain 2)
- Ndg (Nidogen)
- Nf1 (Neurofibromin 1)
- ninaE (neither inactivation nor afterpotential E)
- NO66 (Nucleolar protein 66)
- norpA (no receptor potential A)
- Nrg (Neuroglian)
- Obp56h (Odorant-binding protein 56h)
- orb2 (orb2)
- ort (ora transientless)
- p120ctn (p120 catenin)
- p38a (p38a MAP kinase)
- p38b (p38b MAP kinase)
- pain (painless)
- Parp1 (Poly-(ADP-ribose) polymerase 1)
- Pdp (Pyruvate dehydrogenase phosphatase)
- Pgam5 (Phosphoglycerate mutase 5)
- Phae1 (Phaedra 1)
- Pink1 (PTEN-induced putative kinase 1)
- pk (prickle)
- ple (pale)
- pyx (pyrexia)
- rdgA (retinal degeneration A)
- rdgC (retinal degeneration C)
- Rdl (Resistant to dieldrin)
- ReepA (Receptor expression enhancing protein A)
- Rh5 (Rhodopsin 5)
- Rh6 (Rhodopsin 6)
- Ric (Ras-related protein interacting with calmodulin)
- rictor (rapamycin-insensitive companion of Tor)
- rut (rutabaga)
- santa-maria (scavenger receptor acting in neural tissue and majority of rhodopsin is absent)
- Scamp (scamp)
- sei (seizure)
- SERCA (Sarco/endoplasmic reticulum Ca(2+)-ATPase)
- shi (shibire)
- Sin1 (SAPK-interacting protein 1)
- slpr (slipper)
- spas (spastin)
- subdued (subdued)
- svr (silver)
- Tango2 (Transport and Golgi organization 2)
- THADA (THADA)
- Tpi (Triose phosphate isomerase)
- Trap1 (Trap1)
- Tre1 (Trapped in endoderm 1)
- trpl (transient receptor potential-like)
- Uhg4 (U snoRNA host gene 4)
- w (white)
- wwk (white walker)
- z (zeste)
